Organism: Homo sapiens
Source: ChEA3 tissue library, pancreas
Content: genes co-expressed with the factor in samples of this tissue

Co-expressed genes (300):
RICTOR, GPATCH2L, PCM1, SLC10A5, JMJD1C, ATXN7, SUMO2P14, FAM167A, BTBD18, NUTM2HP, AC069063.2, MASP2, HADHAP1, SOX5, RALGAPA1P1, NPM1P30, BRD7P4, RP11-382B18.5, RP11-573M3.3, PSMD8P1, TAS2R15P, RPL12P20, LCOR, ZNF101P2, ST18,
MTND2P2, REV3L, TSTD2, GPR75, BRAF, ASB15, RP11-289A15.1, KMT2C, HSPD1P11, TRIM33, VPS13C, ASH1L, EP300, AC004893.10, DAO, ZNF555, USF3, MTND5P26, CYB5D1, XRN1, LRRTM2, KCNAB1, YTHDC2, RP11-537I16.2, SMG1P1,
AMMECR1LP1, ZNF292, NPIPB6, COX6CP13, NEBL, RP11-927P21.12, RP11-82O19.2, DSCAM, CTD-2325K12.1, SPRED3, HELZ, MAPK6P3, ZNF442, AAK1, RP11-20I6.1, OCLM, RP11-182I10.1, BACH2, TAS2R63P, TPM3P1, PRR14L, NPM1P26, ELL2, PPP4R4, HYDIN2,
DOP1A, RBM26, RNF150, RGPD6, RP11-393I2.2, LRRC37B, ZNF700, RNF32, DENND4A, PBOV1, MAMLD1, CALM2P2, FCF1P4, RP11-382A20.1, GPR135, ZNF571, MTCYBP32, RPL31P20, TET2, EEF1B2P7, DDX18P5, RLIMP1, MAP4K3, DNAJC19P5, HMGB3P7,
RP11-271K11.5, CACNB2, MTND5P14, HIVEP1, PTBP2, LHFPL7, FKBP1AP2, GATAD2B, MFSD1P1, OLA1P1, PHF21A, CTD-2339M3.1, MTND1P11, RP11-392A14.9, LATS1, RFKP1, PHF3, EBLN2, ATP5MFP6, ATP6V0A2, WDR19, ZNF746, WAC, ZDHHC14, MTND5P2,
CLIP3, LRP2BP, RP5-926E3.1, RPL7P39, PCLO, PDZK1P1, RP11-852E15.1, ANKRD17, SLC35F4, SETD2, RP11-274B21.1, TAC4, HNRNPA1P68, PLEKHA1, GS1-115G20.2, ZC3H14, DNAJC19P1, RP11-359I18.1, MTND4P14, ALMS1, RP11-571F15.2, AKAP6, RMP64, AIG1P1, VEZF1,
SMG1, NHLRC2, USP45, PER2, CHD2, AC131056.6, TENM1, TANC2, DCAF16, ZNF507, SMG1P3, CA10, MTCYBP3, RP11-492I2.1, CIR1P2, DTNA, PABPC1P11, HSPA8P19, MYO16, IFNNP, ABI2, INO80D, RP11-10L12.2, RP11-834C11.7, ZNF407,
SMG1P4, RP11-667K14.8, RP11-210H10__A.1, RP3-425C14.6, RPL7P57, RP11-75A9.3, RP11-639F1.3, USP34, ZNF483, CTD-2560C21.1, SCN8A, GRIA3, PPP2R2B, CACNA1D, RBBP6, PER3, ZNF782, ZNF451, PHLPP2, SAR1B, DMTF1, RP11-332O19.2, ATP8B5P, CACNA1C, RP11-266L9.3,
CTA-298G8.2, RP11-568G11.4, MTCO3P44, RP11-529H22.1, MTND4P34, KCNJ6, MBNL2, APC, BP-21201H5.1, PLGLB1, RP11-448K10.1, AC008074.1, TTC21B, KCNJ13, SUMO2P8, MBD5, OR1D2, RELCH, CNOT4, PAICSP1, RP11-383J24.2, MTCO1P19, ATG2B, SNRPEP9, DDX3P1,
IDI2, VN1R17P, ZNF75BP, MAP3K2, DNAJB7, HAPSTR1, RFX7, ZNF587B, AGO2, ZMYM2, C3orf49, BIRC6, ZNF774, NPIPB4, KLF7, RGS7, AP000662.9, PDZD8, H1-7, WDFY3, RP5-859I17.3, RP11-713H12.2, RP11-365D9.1, RP11-1113C11.2, PDE4D,
ELF2, DDX18P1, CTD-2010I16.1, IGLCOR22-2, VDAC1P13, RP11-677N16.1, MTRNR2L12, ZNF460, MTATP6P11, GPRIN3, RP11-759A9.2, MTCO3P2, RP11-311B14.1, PCDHGA7, RP11-927P21.6, FBXO30, ZNF264, RP11-814E24.3, RP11-112L18.1, OMG, BTAF1, KMT2A, HLF, HMGB1P23, MED13,
UBE2V1P1, NDUFA5P2, HNRNPA1P42, ATOSA, RP11-382D8.3, TMOD1, MEGF11, AC002400.1, RPL31P52, RP11-328C8.2, RP11-12A20.11, CABS1, LONRF2, RPL36AP48, C1QTNF3-AMACR, IKZF4, KANSL1, NIFKP8, SENP6, AP000687.1, FAM135A, MTRNR2L1, OR5AU1, FRS2, RP5-1163L11.2

Transcription factor: ZNF655 (zinc finger protein 655)
